Organism: Homo sapiens
Source: DGIdb

Targets (6):
- CCDC6 (coiled-coil domain containing 6): inhibitor; ChEMBL
- EML4 (EMAP like 4): JAX-CKB
- HRAS (HRas proto-oncogene, GTPase): JAX-CKB
- KDR (kinase insert domain receptor): inhibitor; GuideToPharmacology
- KIF5B (kinesin family member 5B): inhibitor; ChEMBL
- RET (ret proto-oncogene): inhibitor; CIViC, ChEMBL, GuideToPharmacology, JAX-CKB, OncoKB, PharmGKB, TTD

Compound: PRALSETINIB
